GO term: cellular response to dexamethasone stimulus
Species: Rattus norvegicus
Database: Gene Ontology annotations
Description: Any process that results in a change in state or activity of a cell (in terms of movement, secretion, enzyme production, gene expression, etc.) as a result of a dexamethasone stimulus.
Identifier: GO:0071549
Parent terms: is a cellular response to glucocorticoid stimulus; is a response to dexamethasone; is a cellular response to ketone
Aspect: biological process
Evidence codes: IBA biological aspect of ancestor; IDA direct assay; IEA electronic annotation; IEP expression pattern; IMP mutant phenotype; ISO sequence orthology; ISS sequence or structural similarity

Genes annotated directly (65):
- Foxo1 (forkhead box O1): involved in, IEP PMID:19443572
- Ccl2 (C-C motif chemokine ligand 2): involved in, IEP PMID:14512159
- Casp9 (caspase 9): involved in, IEA; ISO
- Errfi1 (ERBB receptor feedback inhibitor 1): involved in, IEP PMID:23384834
- Serpinf1 (serpin family F member 1): involved in, IEP PMID:15051476
- Tbx2 (T-box transcription factor 2): involved in, IEP PMID:36790081
- Nf1 (neurofibromin 1): involved in, IEP PMID:8892969
- Usp8 (ubiquitin specific peptidase 8): involved in, IEP PMID:19527720
- Cbx3 (chromobox 3): involved in, IEP PMID:21368868
- Ass1 (argininosuccinate synthase 1): involved in, IEP PMID:9395312
- Axin2 (axin 2): involved in, IEP PMID:23996200
- Abcb1a (ATP binding cassette subfamily B member 1A): involved in, IEP PMID:18524938
- Gdnf (glial cell derived neurotrophic factor): involved in, IDA PMID:17537984
- Rpl32 (ribosomal protein L32): involved in, IEP PMID:11000527
- Arg2 (arginase 2): involved in, IEP PMID:11250887
- Hmbs (hydroxymethylbilane synthase): involved in, IEP PMID:7917467
- Serpine1 (serpin family E member 1): involved in, IEP PMID:1333984
- Igf1 (insulin-like growth factor 1): involved in, IEP PMID:19853640
- Bmp4 (bone morphogenetic protein 4): involved in, IDA PMID:17537984
- Abcc2 (ATP binding cassette subfamily C member 2): involved in, IEP PMID:17683490
- Hsd3b1 (hydroxy-delta-5-steroid dehydrogenase, 3 beta- and steroid delta-isomerase 1): involved in, IEP PMID:20075416
- Arg1 (arginase 1): involved in, IEP PMID:11250887
- Ahr (aryl hydrocarbon receptor): involved in, IEP PMID:9804617
- L1cam (L1 cell adhesion molecule): involved in, IEP PMID:1377284
- Cacna1g (calcium voltage-gated channel subunit alpha1 G): involved in, IEP PMID:18820838
- Ep300 (EP300 lysine acetyltransferase): involved in, IEP PMID:22465009
- Il6 (interleukin 6): involved in, IEP PMID:2121800
- Pck1 (phosphoenolpyruvate carboxykinase 1): involved in, IBA
- RT1-Bb (RT1 class II, locus Bb): involved in, IEP PMID:20377877
- Aqp1 (aquaporin 1): involved in, ISS; ISO
- Star (steroidogenic acute regulatory protein): involved in, IEP PMID:20075416
- Mfn2 (mitofusin 2): involved in, IEP PMID:22703557; IEA
- Tgfb1 (transforming growth factor, beta 1): involved in, IDA PMID:17537984
- Igfals (insulin-like growth factor binding protein, acid labile subunit): involved in, IEP PMID:8070348
- Icam1 (intercellular adhesion molecule 1): involved in, IEP PMID:10976991
- Hnrnpu (heterogeneous nuclear ribonucleoprotein U): involved in, IDA PMID:19632204
- Andpro (androgen regulated protein): involved in, IEP PMID:8892321
- Reln (reelin): involved in, IEP PMID:11983443
- Mfn1 (mitofusin 1): involved in, IEP PMID:22703557; IEA
- Nr3c1 (nuclear receptor subfamily 3, group C, member 1): involved in, IMP PMID:12145311; ISO
- Plat (plasminogen activator, tissue type): involved in, IEP PMID:3137452
- Pnmt (phenylethanolamine-N-methyltransferase): involved in, IEP PMID:15564339
- Bmi1 (BMI1 proto-oncogene, polycomb ring finger): involved in, IEP PMID:21368868
- Dnmt3b (DNA methyltransferase 3 beta): involved in, IEP PMID:23671328
- Cflar (CASP8 and FADD-like apoptosis regulator): involved in, IEP PMID:16167066
- Igf1r (insulin-like growth factor 1 receptor): involved in, IEP PMID:19853640
- Crh (corticotropin releasing hormone): involved in, IEP PMID:21664419
- Egfr (epidermal growth factor receptor): involved in, IEP PMID:17585012
- Abcg2 (ATP binding cassette subfamily G member 2): involved in, IEP PMID:18524938
- Agtr1b (angiotensin II receptor, type 1b): involved in, IDA PMID:17537984
- Asl (argininosuccinate lyase): involved in, IEP PMID:8923475
- Dspp (dentin sialophosphoprotein): involved in, IEP PMID:20666749
- Atp5f1a (ATP synthase F1 subunit alpha): involved in, IEP PMID:16215688
- Fech (ferrochelatase): involved in, IEP PMID:7917467
- Agtr2 (angiotensin II receptor, type 2): involved in, IDA PMID:17537984
- Nts (neurotensin): involved in, IEP PMID:8462460
- Gjb2 (gap junction protein, beta 2): involved in, IEP PMID:7593318
- Vegfa (vascular endothelial growth factor A): involved in, IEP PMID:10215998
- Srd5a1 (steroid 5 alpha-reductase 1): involved in, IEP PMID:15004407
- Agtr1a (angiotensin II receptor, type 1a): involved in, IDA PMID:17537984
- Bcl2l1 (Bcl2-like 1): involved in, IEP PMID:12904174
- Eln (elastin): involved in, IEP PMID:2235137
- Tfap4 (transcription factor AP-4): involved in, IEA
- Ccnd2 (cyclin D2): involved in, IEP PMID:27302109
- Cpe (carboxypeptidase E): involved in, IMP PMID:25426952

Genes annotated directly: acts upstream of or within, ISO (13):
Eif4ebp1 Fbxo32 Mstn Eif4e Smyd3 Ddit4 Trim63 Mettl21c Mir21 Mir155 Ifnb1 Jak2 Rps6kb1
